ESCRT III complex disassembly (GO:1904903)
Mus musculus, miEAA, GO Annotations indirect mature

microRNAs (4):
mmu-miR-125b-5p mmu-miR-329-3p mmu-miR-362-3p mmu-miR-466i-3p
